Organism: Rattus norvegicus
Source: Gene Ontology annotations
Aspect: biological process
Evidence codes: ISO sequence orthology; ISS sequence or structural similarity

Genes annotated directly (1):
- Spata7 (spermatogenesis associated 7): involved in, ISS; ISO

GO term: protein localization to photoreceptor connecting cilium
A process in which a protein is transported to, or maintained in, a location within a photoreceptor connecting cilium.
Identifier: GO:1903621
Synonyms: protein localisation in photoreceptor connecting cilium; protein localisation to photoreceptor connecting cilium; protein localization in photoreceptor connecting cilium
Parent terms: is a protein localization to non-motile cilium; is a protein localization to ciliary transition zone
